PLK1 signaling events
Homo sapiens, Harmonizome dataset PID Pathways

Link: http://public.ndexbio.org/#/network/e5e87977-6194-11e5-8ac5-06603eb7f303
Set type: pathway
Association: protein-pathway associations from curated pathways
Measurement: association by literature curation

Genes (44):
- AURKA (aurora kinase A)
- TPX2 (TPX2 microtubule nucleation factor)
- ROCK2 (Rho associated coiled-coil containing protein kinase 2)
- TUBG1 (tubulin gamma 1)
- NDC80 (NDC80 kinetochore complex component)
- NUDC (nuclear distribution C, dynein complex regulator)
- RAB1A (RAB1A, member RAS oncogene family)
- KIF2A (kinesin family member 2A)
- GORASP1 (golgi reassembly stacking protein 1)
- TPT1 (tumor protein, translationally-controlled 1)
- PPP2R1A (protein phosphatase 2 scaffold subunit Aalpha)
- CDC25C (cell division cycle 25C)
- CCNB1 (cyclin B1)
- BUB1 (BUB1 mitotic checkpoint serine/threonine kinase)
- CDK1 (cyclin dependent kinase 1)
- FZR1 (fizzy and cell division cycle 20 related 1)
- SSPOP (SCO-spondin, pseudogene)
- CDC20 (cell division cycle 20)
- GOLGA2 (golgin A2)
- SGO1 (shugoshin 1)
- PPP2CA (protein phosphatase 2 catalytic subunit alpha)
- STAG2 (STAG2 cohesin complex component)
- CENPU (centromere protein U)
- PAK1 (p21 (RAC1) activated kinase 1)
- ERCC6L (ERCC excision repair 6 like DNA helicase)
- PPP1CB (protein phosphatase 1 catalytic subunit beta)
- PPP1R12A (protein phosphatase 1 regulatory subunit 12A)
- SPC24 (SPC24 component of NDC80 kinetochore complex)
- KIZ (kizuna centrosomal protein)
- CLSPN (claspin)
- ECT2 (epithelial cell transforming 2)
- CDC14B (cell division cycle 14B)
- BORA (BORA aurora kinase A activator)
- FBXW11 (F-box and WD repeat domain containing 11)
- CENPE (centromere protein E)
- WEE1 (WEE1 G2 checkpoint kinase)
- INCENP (inner centromere protein)
- NINL (ninein like)
- BUB1B (BUB1 mitotic checkpoint serine/threonine kinase B)
- FBXO5 (F-box protein 5)
- PLK1 (polo like kinase 1)
- CDC25B (cell division cycle 25B)
- KIF20A (kinesin family member 20A)
- RHOA (ras homolog family member A)
